GO term: adiponectin-activated signaling pathway
Species: Rattus norvegicus
Database: Gene Ontology annotations
Description: The series of molecular signals initiated by adiponectin binding to its receptor on the surface of a cell, and ending with the regulation of a downstream cellular process, e.g. transcription.
Identifier: GO:0033211
Synonyms: adiponectin-mediated signalling pathway
Parent terms: is a hormone-mediated signaling pathway; is a cytokine-mediated signaling pathway
Aspect: biological process
Evidence codes: IBA biological aspect of ancestor; IEA electronic annotation; IMP mutant phenotype; ISO sequence orthology

Genes annotated directly (5):
- Acsl1 (acyl-CoA synthetase long-chain family member 1): acts upstream of or within, ISO
- Adipor1 (adiponectin receptor 1): acts upstream of or within, ISO | involved in, IMP PMID:18394428; IBA; IEA; ISO
- Adipor2 (adiponectin receptor 2): acts upstream of or within, ISO | involved in, IBA; ISO
- Appl2 (adaptor protein, phosphotyrosine interacting with PH domain and leucine zipper 2): involved in, IEA; ISO
- Slc27a1 (solute carrier family 27 member 1): acts upstream of or within, ISO

Genes annotated directly: involved in, ISO (4):
- Adipoq (adiponectin, C1Q and collagen domain containing)
- Appl1 (adaptor protein, phosphotyrosine interacting with PH domain and leucine zipper 1)
- Csnk2b (casein kinase 2 beta)
- Prkaa2 (protein kinase AMP-activated catalytic subunit alpha 2)
